Gene list: TG(22:2(13Z,16Z)/20:2n6/22:5(4Z,7Z,10Z,13Z,16Z))
Species: Homo sapiens
Database: Harmonizome dataset HMDB Metabolites of Enzymes
Link: http://www.hmdb.ca/metabolites/HMDB54513
Set type: metabolite
Association: protein-metabolite associations by manual literature curation
Measurement: association by literature curation

Genes (34):
APOC3, LIPC, DGAT1, CPT1B, PNLIPRP2, CD36, CEL, APOE, MOGAT1, PNLIP, APOA1, CES1, CPT1A, SLC27A1, CPT2, LIPG, P4HB, DGAT2, LIPA, LIPE, MTTP, PLB1, MGLL, MOGAT2, LPL,
PNPLA3, LIPF, CETP, APOA4, APOA5, PNPLA4, PNLIPRP1, MOGAT3, APOB
